# IL-2 Signaling Pathway(Homo sapiens)

Organism: Homo sapiens
Source: Harmonizome dataset WikiPathways Pathways 2014
Set type: pathway

Genes (42):
AKT1 BCL2 CBL CCND2 CISH CRKL FOS FOXO3 FYN GAB2 GRB2 HRAS IL2 IL2RA IL2RB IL2RG JAK1 JAK3 JUN LCK MAP2K1 MAP2K2 MAPK1 MAPK3 MAPT
MYC NMI PIK3R1 PTK2B PTPN11 RAF1 RPS6 RPS6KB1 RPS6KB2 SHC1 SOCS3 SOS1 STAT1 STAT3 STAT5A STAT5B SYK

Link: http://www.wikipathways.org/instance/WP49_r78543
